# Med21

Organism: Mus musculus
Source: miEAA, NPInter mature

microRNAs (4):
- mmu-miR-495-3p
- mmu-miR-325-3p
- mmu-miR-708-5p
- mmu-miR-1192
